Gene set: mmu-miR-1247
Species: Mus musculus
Database: Enrichr library TargetScan microRNA 2017
Set type: predicted targets of a microRNA
Resource: http://www.targetscan.org/

Genes (488):
Shh, Fgd1, Rab8b, Ube2h, Appl1, Cadm4, Mier3, Mef2d, Phf14, Prex1, Wipf1, Pip4k2b, Pcyt1b, Ubr1, Kmt2a, Gxylt1, Dlx3, Fam53c, Popdc3, Trib2, Dnajc18, Snapc4, Fech, Chd5, Maco1,
Syt15, Rnd2, Mkln1, Pdgfra, Fryl, Vapb, Shb, Sympk, Fgd4, Il2rb, Msh2, Wdr33, Kri1, Zcchc14, E2f3, E2f2, Nacc1, Mrpl51, Palm, Tjap1, Lingo1, Cfap44, Rbm11, Lsm12, Grik3,
Amigo2, Kmt2d, Sik1, Chmp1a, Nsd1, Hoxb3, Hnrnpu, Cmip, Asic1, Art1, Sdk2, Frmd4a, Prkaa1, Gcc1, Gpihbp1, Cask, Ehf, C22ORF46, Zfp202, Tsr3, Atp8b2, Dynlt5, Oprd1, Lsm11, Flrt2,
Jdp2, Tnrc6b, Pafah1b1, Rtn4rl1, Syt1, Arl4c, Scarb2, Klc1, Bdnf, Ankrd40, Pfkfb3, Smad3, Ralgds, C18ORF32, Helz, Gata4, Mcu, Ier2, Ndc1, St8sia1, Surf4, Mex3a, Srcin1, Bicd2, Nkain1,
Hnf4g, Mgll, NOTCH2NL, Plpbp, Selenos, Bcl6, Ccdc6, Tsfm, Saysd1, Ptges, Snx30, C6ORF223, Bcl11b, Wnt3, Api5, Xtbd1, Ccdc71l, Camsap1, Trarg1, Lcor, Atp1a2, Cacna1i, Egln1, Usp42, Cdk2ap2,
Rnf145, Efna2, Peg10, Umodl1, Nhlrc3, Srrm4, Gas7, Xkr7, Slc6a6, Peds1, Zfp3, Cygb, Nfic, Rps6ka1, Akain1, Cpm, P2rx6, Zfp36l2, UTP14C, Atp6v1e1, Dll1, Pdxk, Susd4, Wipf2, Pdpk1,
Rimkla, G3bp2, Prdm16, Fam20c, Zfp385c, Tmem143, Cmya5, Tab2, Igsf3, Trak1, Rasgef1b, Saxo4, Hs6st1, Tulp4, Cldn4, Slc12a3, Ankrd1, Slc25a25, Tmem164, Lsamp, Adgrb1, Shank3, Camk2d, Aven, Lpin2,
Sptlc2, Cacng7, Bend4, Elfn2, Tnrc6a, Nup50, Frs2, Bptf, Prrc1, Fgf1, Slc23a1, Pirt, Dpys, Opn1mw, Rbm47, Tmem87b, C5ORF56, TP63, Mtx3, Dcp2, Mgat5, Pdgfrb, Rab2a, Iqcg, Ing4,
Rab3il1, Pus1, Unc13d, Cdc42se1, Mobp, Rnase4, Sh3rf1, Card11, Mlec, Adra1a, Ptcd2, Ap4e1, Cpsf4, Jun, Eri3, Eid1, Nt5m, Pde12, Rfc1, Adgrl1, Sp8, Adgrf2, Map3k13, Rem2, Nudt21,
Antxr2, Micu2, Max, Rrs1, Kcne1, Elovl1, Mme, Gnao1, Tomm20, F2r, Gga3, C2cd2l, Bend3, Mrm1, Fntb, Ppfia4, Bdkrb2, Ndufaf3, Ccar2, Pgam2, Nr2f1, Hk2, Gdf11, Kirrel3, KIAA1522,
Lpgat1, Tent5c, Zc3h12d, Eps8l1, Mcm3ap, Isl2, Slc7a1, Pard3b, Pls3, Zfp787, Lmf2, Mrps18a, Kdm6a, Atg2b, Brd1, Rab3d, Hoxa3, Tex2, Sprn, CHURC1-FNTB, Borcs5, Kmt5a, Med13l, Rxra, Lin28a,
Marchf9, Pheta1, Rad9a, Uhmk1, Sele, Gas6, Wac, Csmd2, Dlgap4, Tmem240, Slc25a42, Hnrnpul2, C10ORF10, Entpd7, Cmtm3, Ankrd33b, Ercc4, Foxj2, Cdh22, Prr5, Ptgfrn, Vcpkmt, Kbtbd11, Grik5, Arf6,
Epha7, Blcap, Vgf, Disc1, Inf2, Sel1l, Csnk2a2, Rhoj, Cav3, Ino80, Sox11, Jade1, Gcnt2, Tomm5, Dusp5, Ak3, Phospho1, CYP4F12, Elavl4, Ncf4, Ergic1, Ldaf1, Atxn7l1, Atp2b1, Tox4,
Fgf11, C5ORF24, Rfx4, Foxm1, Kidins220, Exoc7, Gpr180, Gsk3a, Tnfsf4, Avpr1a, Map4, Napg, Rara, Hipk2, Dclk2, Sptssa, Stxbp5, Smoc1, Lhx5, Tmem229b, Stx1b, Dpp6, Lctl, Crebzf, Ptprt,
Nhlrc2, Poldip3, Prkce, Polr3h, Mief1, Ypel2, Ift27, Tbk1, Ccpg1, Kcnn3, Phb1, Mcm10, Cpxm1, Rassf6, Fignl2, Cnn1, Lyrm2, Tgfbi, Lhfpl3, Kcnh3, Rnf169, Tmem52b, Fzr1, Wnk3, Tet3,
Calm3, Ubash3b, Faxc, Rbpms, Nfam1, Akt3, Ppp1r14b, Csnk1d, Gp5, Trim32, Epha1, Synpo2, Armc8, Cyp26a1, Nipsnap3b, Senp1, Gpm6b, Ablim2, Stau2, Psd4, Ubtf, Prnp, Lonp2, Dbndd1, Mmab,
Dkk2, Sobp, Ccnt2, Zfp704, Pxdc1, B4galt5, Tmem94, Mcf2l, Spin1, Celsr1, Tceanc2, Plekhg5, Socs4, Tspan11, Gucy2c, Sp7, Smyd3, Adam19, Dnaaf3, St3gal3, ZNF781, Ttc33, Cacna1c, Kcnn4, Gpd2,
Atg4b, Rad50, Slc38a12, P2ry13, Metap1d, Rcan2, Bcl11a, Csf1, Phf21a, C11ORF16, Prkci, Krt4, ZNF777, Kcnma1, Elovl6, Cdc42ep4, Tmod2, Ubap1, Il17ra, Scd1, Tfap2b, Nfasc, Secisbp2l, Lamc1, Abl2,
Cacng2, Sh2b3, Ptprj, Meltf, Smyd4, Gtf2h1, Dram1, Tmbim6, Cttn, Casc3, Rer1, Nell2, Psapl1, Nt5c3b, Dmrtb1, Caskin1, Prtg, Dcaf4, Igf1r, C12ORF49, Dctn4, Fbln5, Neurod4, Cdk14, Smyd5,
Cpeb4, Smtnl2, Clybl, Anp32e, Rcc2, Xkr5, Eef2kmt, Zfp106, Grhl3, Dnm3, Washc4, Sema3d, Cd2ap
